Organism: Rattus norvegicus
Source: Gene Ontology annotations
Aspect: biological process
Evidence codes: IDA direct assay; IEA electronic annotation; IMP mutant phenotype; ISO sequence orthology

Genes annotated directly (4):
- Dab2 (DAB adaptor protein 2): involved in, IEA; ISO
- Dgkd (diacylglycerol kinase, delta): involved in, ISO
- Dnm2 (dynamin 2): involved in, IMP PMID:11925437
- Wasl (WASP like actin nucleation promoting factor): involved in, IDA PMID:20730103

GO term: positive regulation of clathrin-dependent endocytosis
Any process that activates or increases the frequency, rate or extent of clathrin-mediated endocytosis.
Identifier: GO:2000370
Synonyms: positive regulation of clathrin coated pit-dependent endocytosis; positive regulation of clathrin-mediated endocytosis
Parent terms: is a positive regulation of receptor-mediated endocytosis; is a regulation of clathrin-dependent endocytosis
Regulates: positively regulates clathrin-dependent endocytosis
